# indapamide

Organism: Homo sapiens
Source: DSigDB
Evidence: approved drug, ChEMBL activity

Targets (1):
- APEX1 (apurinic/apyrimidinic endodeoxyribonuclease 1): Potency 2238.7 nM
